Therapeutic Target Database, successful target

Drugs by highest clinical status
Approved: Ozanimod (agonist); Fingolimod (modulator); Etrasimod (agonist); Ponesimod (agonist); Siponimod (modulator)
Phase 2: MT-1303 (modulator); ONO-4641 (agonist); KRP-203 (agonist); VTX-002; CBP-307
Phase 1: Sphingosine-1-phosphate (inhibitor); GSK-2018682 (agonist); BMS-986104 (modulator); Sonepcizumab; CS-0777 (modulator); SAR247799 (agonist); ASP-4058 (modulator)
Discontinued in Phase 1: PF-4629991 (agonist)
Terminated: XL-541 (antagonist)
Investigative: 3-(N-alkylamino) propylphosphonic acid derivative (inhibitor); CYM5442 (agonist); NIBR-0213 (antagonist); NIBR-785 (modulator); W146 (antagonist); 3-amino-5-(4-octylphenyl)pentanoic acid (inhibitor); CYM5181 (agonist); (3-Tetradecylamino-cyclohexyl)-phosphonic acid (inhibitor); 1-(4-nonylbenzyl)pyrrolidine-3-carboxylic acid (inhibitor); 4-amino-6-(4-octylphenyl)hexanoic acid (inhibitor); AMG-247 (antagonist); [3-(4-Nonyl-benzylamino)-propyl]-phosphonic acid (inhibitor); NOX-S91 (inhibitor); KRP-107 (modulator); 1-(4-nonylbenzyl)pyrrolidin-3-ylphosphonic acid (inhibitor); (3-Tetradecylamino-cyclopentyl)-phosphonic acid (inhibitor); (S)-FTY720P (inhibitor); 3-(tetradecylamino)propylphosphonic acid (inhibitor); 1-(4-nonylbenzyl)azetidine-3-carboxylic acid (inhibitor); GSK-1842799C (agonist); BMS-520 (agonist); SEW2871 (agonist); VPC23019 (antagonist); GNF-PF-78 (inhibitor); GNF-PF-826 (inhibitor); KRP 203-phosphate (agonist); VPC44116 (antagonist); AFD(R) (agonist); FTY720-phosphate (agonist); VPC03090-P (antagonist); AUY954 (agonist); LPA (agonist)

Function: Signaling leads to the activation of RAC1, SRC, PTK2/FAK1 and MAP kinases. Plays an important role in cell migration, probably via its role in the reorganization of the actin cytoskeleton and the formation of lamellipodia in response to stimuli that increase the activity of the sphingosine kinase SPHK1. Required for normal chemotaxis toward sphingosine 1-phosphate. Required for normal embryonic heart development and normal cardiac morphogenesis. Plays an important role in the regulation of sprouting angiogenesis and vascular maturation. Inhibits sprouting angiogenesis to prevent excessive sprouting during blood vessel development. Required for normal egress of mature T-cells from the thymus into the blood stream and into peripheral lymphoid organs. Plays a role in the migration of osteoclast precursor cells, the regulation of bone mineralization and bone homeostasis. Plays a role in responses to oxidized 1-palmitoyl-2-arachidonoyl-sn-glycero-3-phosphocholine by pulmonary endothelial cells and in the protection against ventilator-induced lung injury. G-protein coupled receptor for the bioactive lysosphingolipid sphingosine 1-phosphate (S1P) that seems to be coupled to the G(i) subclass of heteromeric G proteins.
Class: GPCR rhodopsin
Synonyms: Sphingosine 1-phosphate receptor Edg-1; S1P1; S1P receptor Edg-1; S1P receptor 1; Endothelial differentiation G-protein coupled receptor 1; CHEDG1; CD363
Gene: S1PR1
Target: Sphingosine-1-phosphate receptor 1 (S1PR1)
